Organism: Homo sapiens
Source: ChEA3 tissue library, retina
Content: genes co-expressed with the factor in samples of this tissue

Co-expressed genes (300):
ZNF260 ZNF627 ZNF443 ZNF112 ZNF146 ZNF227 ZNF781 ZNF737 ZNF607 ZNF606 ZNF491 ZNF211 ZNF253 ZNF763 ZNF461 ZNF24 PAFAH1B1 C21orf91 ZNF776 ZNF134 ZNF350 ZNF254 ZIK1 ZNF136 ZFP1
RBMX CRNKL1 ZNF420 ZFP30 RBM39 PAXBP1 ZNF304 COIL GABPA ANP32A ZNF175 TTC3 ZNF823 ZNF550 ZNF700 HMGN1 DLG3 PRPSAP2 UBA2 OFD1 ZNF417 SPIN3 ZNF181 ZNF222 TAF9B
ZSWIM3 ZNF708 CBX1 SKA2 SS18L1 ZNF671 ZNF833P POLR3F SUGP2 CRKL HTATSF1 YPEL1 KDM6A LTN1 VEZF1 ZNF841 ZNF565 ZNF404 CH17-258A22.4 ARMCX1 DPY19L3 EWSR1 ZNF302 GPRASP3 DDX5
ZNF551 PARP16 NUDT21 MIS12 RHOT1 ZNF20 MORC3 MMD RP5-981L23.2 RSPH14 RAB28P5 ZNF586 TCEAL7 SMARCE1 RP11-255H23.2 ZNF738 VBP1 ZIC3 MSI2 ZNF711 LRRC37B PIAS1 ZNF559 ZCCHC18 CECR2
BRWD3 INSM1 SRSF6 RABEP1 ZNF30 POLI CEP95 CTPS2 MSL1 MBTD1 LRCH2 RP11-15H20.8 ADNP RBM12 ZNF614 ZNF45 ZMAT1 ZNF337 DDX17 CCP110 MAP2K4 ZBTB14 RBBP9 WSB1 ZNF507
CTD-3018O17.5 IREB2 SCML2 HSDL1 TRAPPC13P1 NUDT11 ZNF792 IGLV5-52 VN1R108P GOLGA6L9 ZNF160 PAK5 AC006449.1 AC006449.2 ZNF887P SMAD4 ZBTB33 INTS6L RTL5 ZNF582 ZNF594 PJA1 LUC7L3 ZNF154 AC006116.22
ZNF329 CARD8 ZNF558 SMIM17 DCAF7 SON THOC1 ZNF577 PCMTD2 ZNF682 RFPL3S ZNF418 NRIP1 FMR1 AC084219.2 ZNF230 ATRX TMEM121B ZNF709 ZNF77 AMZ2P1 TARS3 NINL RRAGB SPAG9
CTC-325H20.7 CASC3 RP11-835E18.4 NHS ZNF567 RAE1 BNIP3P9 GSE1 ARMCX5 ULK2 ARK2C SUMO2 IPO5P1 RBBP6 RP11-115N12.1 CTDSPL2 ZNF43 SLC7A3 RNMT KIZ ZNF232 RNF138 HNRNPA3 PHF6 ZFP90
FEM1B RAD21 GPRASP2 KIAA0753 MIB1 PCDH19 ZNF397 AZIN1 ZNF616 NONO GDPD1 TMEM170A DYRK1A ZNF559-ZNF177 MAGEE2 SPIN4 HNRNPK OLIG2 RP11-242D8.2 ZNF846 CDH20 RELCH H2BW2 RP4-669P10.19 TCP11X2
HNRNPH3 VN1R107P CDK5R1 ZKSCAN2 GABPB1 HDHD2 AC074141.3 EPX H3-3B H3-3A ELP2 GTF2IP4 MYEF2 RPL21P3 TEX14BP DDX42 PAK3 ZNF821 HDX ZNF528 ZSCAN29 HNRNPA2B1 DNMT3B ZNF286A SEZ6L
ZNF664 NCOA5 TMSB15B ST13 MAGOH2P PGRMC1 ZNF132 NEXMIF CRYZL1 ZNF790 ZNF23 RADX ZNF334 THOC2 USP16 DHX40 DCTN5 ZNF610 TMLHE EIF4A2 DGCR8 PATZ1 ZNF615 ZNF266 TP53BP1
MKS1 SRSF5 TSLIG3B SRSF1 CTD-2542C24.3 RNFT1 NPIPA7 ZSCAN26 RAB11A SRP9 RTL6 VAPA COX11 LYSMD4 FAM219B SHD YWHAE ZNF14 VN1R1 MTMR4 DNAAF9 RP11-437B10.1 ZNF772 RAB11FIP1P1 ZNF532

Transcription factor: ZNF180 (zinc finger protein 180)
